Ectopic Anus
Homo sapiens, Harmonizome dataset DisGeNET Gene-Disease Associations

Abnormal displacement or malposition of the anus. (Human Phenotype Ontology, HP_0004397)

Link: https://www.disgenet.org/browser/0/1/0/C0266231
Set type: disease
Association: gene-disease associations curated from genetic association studies
Measurement: genetic association by data aggregation from genome-wide association and other genetic association studies

Genes (20):
GRIP1, FLI1, TBX3, DYNC2I1, CCDC22, FRAS1, DYNC2H1, NXN, DYNC2I2, WDR35, MKKS, FREM2, IFT80, WASHC5, ROR2, GDF6, PIGN, MEOX1, GDF3, FGFR2
